Organism: Homo sapiens
Source: ChEA3 tissue library, liver
Content: genes co-expressed with the factor in samples of this tissue

Co-expressed genes (300):
OAT, RP11-405A12.1, CGA, WNT1, CHST8, ZMYND15, SLCO1C1, RP11-310A13.2, KRT86, KRT87P, TTYH2, CTD-2108O9.4, KCNK9, TM4SF5, UNC5D, TAFA5, RP11-299H22.4, SLC16A14, TNRC6C, TMEM163, ARG2, GLTPD2, ADSS1, C10orf90, RP11-248B24.5,
MOS, RP11-597M17.3, PCSK1, PAK3, SERHL2, FXYD2, OR10G2, RP11-404P21.9, LYPD1, HPD, CTH, SLC6A3, C9orf57, MAFK, IRF4, SCRT1, TMEM273, CXCL16, CRCP, POLR2C, ERFE, AC007325.2, RP11-359P18.8, H1-2, RASD1,
GRAMD4, GPR50, EDC3, PDIA2, CASTOR3P, MROH1, RP11-215D10.1, USH1C, RP11-299H22.3, RP11-811O14.1, RP11-644F5.15, TRAPPC9, CDHR2, NRG2, H2AC18, DDIT4L, SLC22A17, CSGALNACT1, RP11-366M4.8, SYCN, RP11-597M17.2, MGAT3, IL9R, JADE1, ERICH4,
CRYBA4, PDX1, ANKRD29, TAF4B, LXN, INSL4, CLDN15, SYCP2L, TFRC, CLPS, NRN1, H2BC12, MAS1LP1, RP11-20B24.3, GAD1, SIGLEC6, H1-3, H1-4, H2BC27P, KRT16P2, CPLX2, FUT1, H3C4, LIPM, HES6,
DNAJC6, PPP1R3G, PRODH, PRG2, RP11-107K17.2, TLE6, IFNK, HMGB3P27, WSCD2, OR2AT4, AC000095.9, CLDN5, QTRT1P1, H1-5, KCNH2, CFAP77, PRKACA, KIF5A, C5AR2, RHAG, MRAP2, KIT, GABRB3, DPEP1, CNTN1,
AC098828.3, SIK1, TRIM8, PDE3A, GCM2, OR10Z1, NBAS, RAD1P2, CYBA, PDE10A, ASIC4, KSR1, WI2-2373I1.1, COL6A5, ANK1, HPGDS, KBTBD8, RP11-432B6.1, SACK1A, TRIM67, UBAC1, RP11-98F19.1, SLC25A37, SLC25A25, C1QL1,
LDB1, OR8G3, H2BC14, GPR15LG, EMID1, GPX3, RP11-549L6.2, BMP2K, RPSAP13, HSPB6, RP11-65B23.5, SLC25A21, UROS, ITGA4, IRX6, NTRK1, SNX18P7, IFNA6, DPY19L2P1, ANO3, AGA, OPRPN, RNF144A, GALNTL6, CDH16,
SOFU1, TPBGL, RPS20, VWA5A, RP11-539E17.3, PLEKHH3, ATP5MFP1, AKAP4, DPRXP1, DUTP2, SPTA1, RP11-736N17.11, FAM167A, CELA2B, RPL10A, NANOGP7, ITM2BP1, SPN, AC007326.9, RSL24D1P8, SDCBP2, HMGB1P30, HBBP1, CSTP1, ABCC5,
TEX15, FAM53B, RP11-381E24.4, CTB-78O21.1, PHF6, RP11-575G13.2, MTHFR, MAS1L, ORC1, AC073850.6, FAM131C, DNER, KLHDC8A, PISD, NRSN1, SPTB, FLCN, ANPEP, RP11-506H20.2, SEPTIN14P12, SDHCP3, PDE1C, PALM, ADD2, AFG3L2,
RPS17P1, AC004381.6, RPL19, NTSR2, ARPP21, GGT1, MUC5B, KLHL32, NEUROG3, MED9, PIGA, NOCT, GBGT1, DGCR6, LMO2, TRAP1, USP44, SLC26A9, ONECUT1, SLC13A2, CBX8, ICAM4, COX6CP13, SLC25A14P1, ASPHD1,
ANKRD18B, BLM, UNC13B, RFESD, PROKR1, PFN1P11, RP11-366I13.3, RP1-169I5.4, ARL4A, SOX21, TBC1D2, ARHGAP36, JARID2, GUCY2F, RP11-673D15.9, IMPDH2, POLR3GP1, CENPE, RASGEF1A, DHDH, CATSPERB, WDHD1, CPA3, TMEM141, PRG3,
BLVRA, MCM10, HBG2, RP11-95I19.1, POU5F1, VN1R42P, MTCO2P5, ATP5MGP7, LRPPRC, GCSAML, RP11-536P16.5, AC005477.1, GPT, RP11-132G19.3, AGPAT5, ZGRF1, EPB41, RPS23, RPL27P12, BNIP3P38, LGALS2, SHLD2P2, RPS6, ATP1B4, H2BC9

Transcription factor: NKX1-2 (NK1 homeobox 2)
